# induction of positive chemotaxis (GO:0050930)

Organism: Homo sapiens
Source: miEAA, GO Annotations indirect mature

microRNAs (211):
hsa-miR-196a-3p, hsa-miR-205-3p, hsa-miR-126-3p, hsa-miR-29c-3p, hsa-miR-568, hsa-miR-497-5p, hsa-miR-145-5p, hsa-miR-3646, hsa-miR-3200-5p, hsa-miR-6756-5p, hsa-miR-302c-3p, hsa-miR-3941, hsa-miR-6072, hsa-miR-124-3p, hsa-let-7b-5p, hsa-miR-106a-5p, hsa-miR-4668-5p, hsa-miR-5193, hsa-let-7c-5p, hsa-miR-199a-5p, hsa-miR-4252, hsa-miR-1-3p, hsa-miR-4458, hsa-miR-6870-3p, hsa-miR-4763-3p,
hsa-miR-128-3p, hsa-miR-1207-5p, hsa-miR-374a-3p, hsa-miR-373-3p, hsa-miR-4677-3p, hsa-miR-6838-5p, hsa-miR-6793-5p, hsa-miR-5692b, hsa-miR-495-3p, hsa-miR-6765-3p, hsa-miR-7703, hsa-miR-34b-3p, hsa-miR-5692c, hsa-miR-576-5p, hsa-miR-16-5p, hsa-miR-6871-3p, hsa-miR-7-1-3p, hsa-miR-6769b-5p, hsa-miR-7-2-3p, hsa-miR-6720-5p, hsa-miR-3126-5p, hsa-miR-520h, hsa-miR-598-5p, hsa-miR-1285-3p, hsa-miR-939-3p,
hsa-miR-3187-5p, hsa-miR-503-5p, hsa-miR-122-5p, hsa-miR-4524b-5p, hsa-miR-4497, hsa-miR-93-5p, hsa-miR-200c-3p, hsa-miR-718, hsa-miR-335-5p, hsa-let-7f-5p, hsa-miR-1252-3p, hsa-miR-15a-5p, hsa-miR-20b-5p, hsa-miR-6512-3p, hsa-miR-1-5p, hsa-miR-181a-5p, hsa-miR-8485, hsa-miR-448, hsa-miR-330-3p, hsa-miR-206, hsa-miR-7845-5p, hsa-miR-6768-5p, hsa-miR-126-5p, hsa-miR-423-3p, hsa-miR-302d-3p,
hsa-miR-101-3p, hsa-miR-940, hsa-miR-5694, hsa-miR-211-3p, hsa-miR-150-5p, hsa-miR-383-5p, hsa-miR-1277-5p, hsa-let-7d-5p, hsa-miR-205-5p, hsa-miR-363-5p, hsa-miR-1228-3p, hsa-miR-661, hsa-miR-6891-3p, hsa-miR-410-3p, hsa-miR-4514, hsa-miR-320a-3p, hsa-miR-4500, hsa-miR-329-3p, hsa-miR-451b, hsa-miR-6745, hsa-miR-4692, hsa-miR-6734-3p, hsa-miR-17-5p, hsa-miR-1294, hsa-miR-508-5p,
hsa-miR-21-5p, hsa-miR-646, hsa-miR-6766-5p, hsa-miR-4448, hsa-miR-670-5p, hsa-miR-4524a-5p, hsa-miR-29b-3p, hsa-miR-4753-3p, hsa-miR-31-5p, hsa-miR-29a-3p, hsa-miR-6759-5p, hsa-miR-4735-5p, hsa-miR-4426, hsa-miR-5692a, hsa-miR-101-5p, hsa-miR-4662b, hsa-miR-6875-5p, hsa-miR-1293, hsa-miR-454-3p, hsa-miR-9-5p, hsa-miR-203a-3p, hsa-miR-7152-3p, hsa-miR-95-5p, hsa-miR-612, hsa-miR-3163,
hsa-miR-520b-3p, hsa-miR-133a-3p, hsa-miR-125a-5p, hsa-miR-6808-5p, hsa-miR-942-3p, hsa-miR-6748-5p, hsa-miR-3667-3p, hsa-miR-134-5p, hsa-miR-424-5p, hsa-miR-372-3p, hsa-miR-204-5p, hsa-miR-660-3p, hsa-miR-499a-3p, hsa-miR-185-5p, hsa-miR-6501-3p, hsa-let-7g-5p, hsa-miR-361-5p, hsa-let-7a-5p, hsa-miR-107, hsa-miR-20a-5p, hsa-miR-26b-5p, hsa-miR-125a-3p, hsa-miR-296-5p, hsa-miR-6860, hsa-miR-195-5p,
hsa-miR-4483, hsa-miR-299-3p, hsa-miR-577, hsa-miR-6736-3p, hsa-let-7e-5p, hsa-miR-6893-5p, hsa-miR-297, hsa-miR-6849-3p, hsa-miR-147a, hsa-miR-130b-5p, hsa-miR-374b-3p, hsa-miR-199a-3p, hsa-miR-146a-5p, hsa-let-7i-5p, hsa-miR-603, hsa-miR-16-1-3p, hsa-miR-4793-3p, hsa-miR-186-5p, hsa-miR-34a-5p, hsa-miR-200b-3p, hsa-miR-4647, hsa-miR-4263, hsa-miR-4316, hsa-miR-98-5p, hsa-miR-3185,
hsa-miR-499b-3p, hsa-miR-140-5p, hsa-miR-504-5p, hsa-miR-548m, hsa-miR-106b-5p, hsa-miR-567, hsa-miR-221-3p, hsa-miR-141-5p, hsa-miR-27b-3p, hsa-miR-520g-3p, hsa-miR-1208, hsa-miR-3924, hsa-miR-429, hsa-miR-4719, hsa-miR-6769a-5p, hsa-miR-3662, hsa-miR-362-3p, hsa-miR-100-3p, hsa-miR-374a-5p, hsa-miR-23a-3p, hsa-miR-5189-5p, hsa-miR-4678, hsa-miR-137-3p, hsa-miR-202-3p, hsa-miR-369-3p,
hsa-miR-6873-5p, hsa-miR-155-5p, hsa-miR-5682, hsa-miR-218-5p, hsa-miR-15b-5p, hsa-miR-374b-5p, hsa-miR-766-3p, hsa-miR-5688, hsa-miR-378a-3p, hsa-miR-4789-5p, hsa-miR-6760-3p
